# calcium-dependent protein serine/threonine phosphatase activity

Organism: Canis lupus familiaris
Source: Gene Ontology annotations
Aspect: molecular function
Evidence codes: IEA electronic annotation

Catalysis of the reactions: protein serine phosphate + H2O = protein serine + phosphate; and protein threonine phosphate + H2O = protein threonine + phosphate. These reactions require the presence of calcium ions.

Genes annotated directly (3):
- PPP3CA (protein phosphatase 3 catalytic subunit alpha): enables, IEA
- PPP3CB (protein phosphatase 3 catalytic subunit beta): enables, IEA
- PPP3CC (protein phosphatase 3 catalytic subunit gamma): enables, IEA

Identifier: GO:0004723
Synonyms: calcium-dependent protein serine/threonine phosphatase, intrinsic catalyst activity
Parent terms: is a protein serine/threonine phosphatase activity
Child terms with annotated genes: calmodulin-dependent protein phosphatase activity (3)
